# alpha-(1,2)-fucosyltransferase activity

Organism: Dictyostelium discoideum
Source: Gene Ontology annotations
Aspect: molecular function
Evidence codes: IMP mutant phenotype

Catalysis of the transfer of an L-fucosyl group from GDP-beta-L-fucose to an acceptor molecule to form an alpha-(1->2) linkage.

Genes annotated directly (1):
- pgtA (GlcNAc transferase): enables, IMP (has input fpaA; has input UniProtKB:Q557E4) PMID:11423539

Identifier: GO:0031127
Synonyms: alpha-(1->2)-fucosyltransferase activity; alpha-1,2-fucosyltransferase activity
Parent terms: is a fucosyltransferase activity
Child terms with annotated genes: galactoside 2-alpha-L-fucosyltransferase activity (1)
